# cerebral cortex (part 7 of 12)

Organism: Mus musculus
Source: Alliance of Genome Resources curated wild-type expression
Aspect: anatomical structure
Further genes annotated only to more specific terms: 1659

Genes expressed here, continued:
- Mapk6: (TS22, RNA in situ) PMID:14681479
- Mapk8: (TS27, western) PMID:33277610; (TS27, western) PMID:27480591; 5 more
- Mapk8ip2 (mitogen-activated protein kinase 8 interacting protein 2): (TS22, RNA in situ) PMID:14681479
- Mapk8ip3: (TS28, western) PMID:10629060; (TS28, western) PMID:28259553; 4 more
- Mapk9: (TS28, western) PMID:33277610; (TS27, western) PMID:27480591; 3 more
- Mapkap1: (TS28, knock-in reporter) PMID:24194600
- Mapkapk2: (TS28, knock-in reporter)
- Mapkbp1: (TS28, knock-in reporter) PMID:24194600; (TS22, RNA in situ) PMID:14681479; 1 more
- Mapre1: (TS28, RT-PCR)
- Mapt: (TS28, RT-PCR) PMID:35606145; (TS26, western) PMID:25133820; 3 more
- Marchf3: (TS28, knock-in reporter) PMID:24194600
- Marcksl1: (TS28, RNA in situ) PMID:16602821; (TS22, RNA in situ) PMID:14681479
- Marf1: (TS27, western) PMID:28442784; (TS20, immunohistochemistry) PMID:28442784; 11 more
- Mark2: (TS26, RT-PCR) PMID:39419027
- Mars1: (TS22, RNA in situ) PMID:14681479
- Mars2: (TS28, knock-in reporter) PMID:24194600
- Marveld2: (TS28, knock-in reporter) PMID:24194600
- Masp1: (TS20, RNA in situ) PMID:31351040; (TS21, RT-PCR) PMID:28462915; 4 more
- Masp2: (TS21, RT-PCR) PMID:28462915; (TS24, immunohistochemistry) PMID:28462915; 3 more
- Mast2: (TS28, RNA in situ) PMID:16602821
- Mast3: (TS28, knock-in reporter) PMID:24194600
- Mat2b: (TS22, RNA in situ) PMID:14681479
- Matr3: (TS24, western) PMID:30194346; (TS22, immunohistochemistry) PMID:30194346; 5 more
- Mau2: (TS22, RNA in situ) PMID:14681479
- Maz: (TS22, RNA in situ) PMID:14681479
- Mbd1: (TS21, RNA in situ) PMID:15618518; (TS28, RNA in situ) PMID:16602821
- Mbd2: (TS28, RNA in situ) PMID:16602821
- Mbd3 (methyl-CpG binding domain protein 3): (TS28, RNA in situ) PMID:16602821; (TS22, RNA in situ) PMID:30186101
- Mbd4: (TS28, RNA in situ) PMID:16602821
- Mbd5: (TS28, knock-in reporter) PMID:25001218
- Mbnl1: (TS21, RNA in situ) PMID:15618518
- Mbnl2: (TS23, RNA in situ) PMID:21267068; (TS28, western) PMID:35606145
- Mboat2: (TS22, RNA in situ) PMID:14681479
- Mboat7: (TS28, knock-in reporter) PMID:24194600; (TS22, RNA in situ) PMID:14681479
- Mbp: (TS28, RT-PCR) PMID:34746147; (TS26, RT-PCR) PMID:34746147; 5 more
- Mc1r: (TS27, RNA in situ) PMID:29316344
- Mc3r: (TS28, RNA in situ) PMID:16602821
- Mc4r: (TS24, RNA in situ) PMID:30635555; (TS26, RNA in situ) PMID:30635555; 2 more
- Mcam: (TS25, western) PMID:38269113; (TS25, RT-PCR) PMID:38269113; 8 more
- Mccc1 (methylcrotonoyl-Coenzyme A carboxylase 1 (alpha)): (TS22, RNA in situ) PMID:14681479
- Mcfd2: (TS28, RNA in situ) PMID:16602821
- Mcl1: (TS28, RT-PCR)
- Mcm2: (TS26, RT-PCR) PMID:34746147; (TS28, RT-PCR) PMID:34746147
- Mcm5: (TS22, RNA in situ) PMID:14681479
- Mcm6: (TS20, RT-PCR) PMID:23622063
- Mcm7: (TS28, RT-PCR); (TS22, RNA in situ) PMID:14681479
- Mcoln1: (TS24, RT-PCR) PMID:42072352; (TS28, RT-PCR) PMID:42072352
- Mcrs1: (TS28, knock-in reporter) PMID:24194600
- Mdga1: (TS28, RNA in situ) PMID:21104742
- Mdh1: (TS22, RNA in situ) PMID:14681479; (TS25, RT-PCR) PMID:27215380
- Mdh1b: (TS25, RT-PCR) PMID:27215380
- Mdh2: (TS25, RT-PCR) PMID:27215380; (TS22, RNA in situ) PMID:14681479
- Mdk: (TS28, RNA in situ) PMID:16602821; (TS22, RNA in situ) PMID:14681479
- Mdm2: (TS28, RT-PCR); (TS22, RNA in situ) PMID:9651526
- Mdp1: (TS28, knock-in reporter) PMID:24194600
- Me1: (TS22, RNA in situ) PMID:14681479
- Me2: (TS22, RNA in situ) PMID:14681479
- Me3: (TS22, RNA in situ) PMID:14681479
- Mea1: (TS28, RT-PCR)
- Mecom: (TS22, RNA in situ) PMID:14681479
- Mecp2: (TS27, immunohistochemistry) PMID:18701457; (TS22, RNA in situ) PMID:15780747; 19 more
- Med1: (TS21, RNA in situ) PMID:12270043; (TS23, RNA in situ) PMID:12270043; 5 more
- Med11: (TS28, knock-in reporter) PMID:24194600
- Med13: (TS27, RT-PCR) PMID:41663567
- Med14: (TS22, RNA in situ) PMID:14681479
- Med15: (TS28, RT-PCR) PMID:14614146
- Med24: (TS28, RNA in situ) PMID:15226823
- Med26: (TS28, RNA in situ) PMID:16602821
- Med8: (TS22, RNA in situ) PMID:21122108
- Medag: (TS28, RNA in situ) PMID:16602821
- Mef2a: (TS27, RNA in situ) PMID:15618518; (TS28, immunohistochemistry) PMID:9013788; 2 more
- Mef2c: (TS28, RNA in situ) PMID:16602821; (TS22, RNA in situ) PMID:14681479; 4 more
- Mef2d: (TS21, RNA in situ) PMID:15618518; (TS28, RNA in situ) PMID:8614558; 1 more
- Meg3: (TS26, RNA in situ) PMID:23195472
- Megf9: (TS28, RT-PCR) PMID:16981854; (TS26, immunohistochemistry) PMID:16981854
- Meis1: (TS28, RNA in situ) PMID:16602821; (TS27, RNA in situ) PMID:15618518; 1 more
- Meis2: (TS22, RNA in situ) PMID:14681479; (TS22, RNA in situ) PMID:9337138; 2 more
- Meis3: (TS28, knock-in reporter) PMID:24194600; (TS21, RNA in situ) PMID:15618518
- Melk (maternal embryonic leucine zipper kinase): (TS22, RNA in situ) PMID:14681479; (TS28, RT-PCR) PMID:16061694
- Memo1: (TS22, RNA in situ) PMID:14681479
- Men1: (TS28, RNA in situ) PMID:9824159; (TS28, RNA in situ) PMID:9893060
- Mepce: (TS28, knock-in reporter) PMID:24194600
- Mertk: (TS28, RNA in situ) PMID:16602821; (TS28, RNA in situ) PMID:15226823
- Mesp1: (TS27, RNA in situ) PMID:15618518
- Mest: (TS21, western) PMID:28501506; (TS20, western) PMID:28501506
- Met: (TS28, RNA in situ) PMID:16602821; (TS20, RT-PCR) PMID:33903225
- Metrn: (TS28, immunohistochemistry) PMID:18059000
- Metrnl: (TS28, RNA in situ) PMID:16602821
- Mettl16: (TS28, knock-in reporter) PMID:24194600
- Mettl2: (TS28, RNA in situ) PMID:16602821
- Mettl22: (TS28, RNA in situ) PMID:16602821; (TS28, knock-in reporter) PMID:24194600
- Mettl6: (TS22, RNA in situ) PMID:14681479
- Mex3a (mex3 RNA binding family member A): (TS27, RNA in situ) PMID:16033648; (TS21, RNA in situ) PMID:16033648
- Mfap2: (TS28, RNA in situ) PMID:16602821
- Mfng (MFNG O-fucosylpeptide 3-beta-N-acetylglucosaminyltransferase): (TS20, RNA in situ) PMID:10675782; (TS22, RNA in situ) PMID:14681479; 1 more
- Mfsd11: (TS28, RT-PCR) PMID:27272503; (TS28, immunohistochemistry) PMID:27272503
- Mfsd2a (MFSD2 lysolipid transporter A, lysophospholipid): (TS28, knock-in reporter) PMID:29764841
- Mfsd8: (TS28, knock-in reporter) PMID:24194600
- Mgat2: (TS22, RNA in situ) PMID:14681479
- Mgat4b: (TS22, RNA in situ) PMID:14681479
- Mgat5: (TS22, RNA in situ) PMID:14681479; (TS28, RNA in situ) PMID:22715095
- Mgat5b: (TS21, RNA in situ) PMID:24105809
- Mgll: (TS22, RNA in situ) PMID:14681479
- Mgst1: (TS22, RNA in situ) PMID:14681479
- Mgst3: (TS22, RNA in situ) PMID:14681479
- Mid1: (TS27, RT-PCR) PMID:24194544; (TS24, RT-PCR) PMID:24194544; 12 more
- Mid2: (TS22, RNA in situ) PMID:14681479
- Mideas: (TS22, RNA in situ) PMID:21122108
- Mif: (TS22, RNA in situ) PMID:14681479; (TS28, RNA in situ) PMID:16602821
- Mims2: (TS22, RNA in situ) PMID:21873192
- Minar2: (TS28, RT-PCR) PMID:35727972
- Mir106a: (TS28, RT-PCR) PMID:24314167; (TS20, RT-PCR) PMID:24314167; 3 more
- Mir106b: (TS23, RT-PCR) PMID:24314167; (TS26, RT-PCR) PMID:24314167; 3 more
- Mir124-2hg: (TS28, RNA in situ) PMID:15226823
- Mir124a-1: (TS22, RNA in situ) PMID:28790189
- Mir124a-2: (TS22, RNA in situ) PMID:28790189
- Mir124a-3: (TS22, RNA in situ) PMID:28790189
- Mir129-1: (TS26, RNA in situ) PMID:30578296; (TS27, RNA in situ) PMID:30578296; 2 more
- Mir129-2: (TS28, RT-PCR) PMID:23390134; (TS24, RNA in situ) PMID:30578296; 2 more
- Mir130a: (TS26, RNA in situ) PMID:21486751
- Mir135a-1: (TS28, RT-PCR) PMID:30578296
- Mir135a-2: (TS28, RT-PCR) PMID:30578296
- Mir135b: (TS28, RT-PCR) PMID:30578296
- Mir153: (TS24, RNA in situ) PMID:26212661
- Mir17: (TS27, RT-PCR) PMID:24314167; (TS26, RT-PCR) PMID:24314167; 3 more
- Mir181b-1: (TS28, RT-PCR) PMID:23650073
- Mir181b-2: (TS28, RT-PCR) PMID:23650073
- Mir181c: (TS28, RT-PCR) PMID:23650073
- Mir181d: (TS28, RT-PCR) PMID:23650073
- Mir185: (TS22, RT-PCR) PMID:39703696; (TS27, RT-PCR) PMID:39703696; 2 more
- Mir20a: (TS20, RT-PCR) PMID:24314167; (TS28, RT-PCR) PMID:24314167; 3 more
- Mir20b: (TS23, RT-PCR) PMID:24314167; (TS20, RT-PCR) PMID:24314167; 3 more
- Mir211: (TS27, RT-PCR) PMID:27458373; (TS26, RT-PCR) PMID:27458373; 4 more
- Mir218-1: (TS23, RNA in situ) PMID:36708662; (TS20, RNA in situ) PMID:36708662; 1 more
- Mir218-2: (TS27, RNA in situ) PMID:36708662; (TS23, RNA in situ) PMID:36708662; 1 more
- Mir221: (TS28, RT-PCR) PMID:23390134
- Mir26a-1: (TS27, northern) PMID:29515367; (TS20, northern) PMID:29515367; 4 more
- Mir26a-2: (TS27, northern) PMID:29515367; (TS23, RT-PCR) PMID:29515367; 4 more
- Mir26b: (TS20, RT-PCR) PMID:29515367; (TS27, RT-PCR) PMID:29515367; 1 more
- Mir3099: (TS28, RT-PCR) PMID:21466694
- Mir344b: (TS21, RNA in situ) PMID:27034842; (TS23, RNA in situ) PMID:27034842
- Mir34c: (TS27, RT-PCR) PMID:35011720
- Mir370: (TS23, RNA in situ) PMID:23399934
- Mir375: (TS28, RT-PCR) PMID:20584986
- Mir449a: (TS28, northern) PMID:19056356
- Mir484: (TS27, RT-PCR) PMID:27378146; (TS22, RT-PCR) PMID:27378146; 3 more
- Mir494: (TS24, RNA in situ) PMID:39664574; (TS20, RNA in situ) PMID:39664574; 2 more
- Mir592 (microRNA 592): (TS28, RT-PCR) PMID:24573298; (TS26, RT-PCR) PMID:24573298
- Mir667: (TS26, RNA in situ) PMID:39664574; (TS20, RNA in situ) PMID:39664574; 2 more
- Mir688: (TS26, knock-in reporter) PMID:22570807
- Mir7-1: (TS23, northern) PMID:24813889; (TS28, RT-PCR) PMID:30578296; 5 more
- Mir7-2: (TS28, RT-PCR) PMID:30578296; (TS28, northern) PMID:29887379; 1 more
- Mir701: (TS23, RNA in situ) PMID:21267068
- Mir708 (microRNA 708): (TS28, RT-PCR) PMID:30814928
- Mir7b: (TS23, RT-PCR) PMID:24813889; (TS28, RT-PCR) PMID:29887379; 1 more
- Mir9-1: (TS24, RT-PCR) PMID:28790189; (TS22, RT-PCR) PMID:28790189; 4 more
- Mir9-2: (TS28, RT-PCR) PMID:28790189; (TS22, RNA in situ) PMID:28790189; 4 more
- Mir9-2hg: (TS28, RNA in situ) PMID:25209608; (TS24, RNA in situ) PMID:25209608; 1 more
- Mir9-3: (TS26, RT-PCR) PMID:28790189; (TS22, RT-PCR) PMID:28790189; 4 more
- Mir92b (microRNA 92b): (TS22, RNA in situ) PMID:23569256
- Mir93: (TS28, RT-PCR) PMID:24314167; (TS26, RT-PCR) PMID:24314167; 3 more
- Mirg: (TS21, RNA in situ) PMID:22033866; (TS23, RNA in situ) PMID:22033866
- Mirlet7c-1: (TS21, RNA in situ) PMID:31653921
- Mirlet7c-2: (TS21, RNA in situ) PMID:31653921
- Mis18a: (TS22, RNA in situ) PMID:14681479
- Mitf: (TS28, RT-PCR)
- Mki67: (TS28, immunohistochemistry) PMID:16627858; (TS28, immunohistochemistry) PMID:32081718; 34 more
- Mkln1: (TS22, RNA in situ) PMID:17049906
- Mknk1: (TS22, RNA in situ) PMID:14681479
- Mks1: (TS23, RT-PCR) PMID:30626697; (TS23, RNA in situ) PMID:16415886
- Mlkl: (TS22, western) PMID:37576598; (TS27, western) PMID:37576598; 2 more
- Mllt11 (myeloid/lymphoid or mixed-lineage leukemia; translocated to, 11): (TS28, RNA in situ) PMID:35379703; (TS26, knock-in reporter) PMID:35379703; 2 more
- Mllt3: (TS26, RNA in situ) PMID:19000783; (TS28, knock-in reporter) PMID:24194600; 5 more
- Mlst8 (MTOR associated protein, LST8 homolog (S. cerevisiae)): (TS28, RNA in situ) PMID:16602821
- Mlx: (TS28, knock-in reporter) PMID:24194600
- Mlxipl: (TS21, RNA in situ) PMID:15618518
- Mlycd (malonyl-CoA decarboxylase): (TS22, RNA in situ) PMID:14681479
- Mm2pr: (TS28, RNA in situ) PMID:16602821
- Mmd2: (TS23, RNA in situ) PMID:21267068
- Mmgt2: (TS28, knock-in reporter) PMID:24194600
- Mmp15: (TS22, RNA in situ) PMID:14681479
- Mmp16: (TS28, RT-PCR); (TS28, knock-in reporter); 1 more
- Mmp17: (TS22, knock-in reporter) PMID:28926609; (TS20, RT-PCR) PMID:28926609; 4 more
- Mmp2: (TS20, RT-PCR) PMID:33903225
- Mmp21: (TS22, immunohistochemistry) PMID:12617721; (TS20, immunohistochemistry) PMID:12617721
- Mmp24: (TS28, immunohistochemistry) PMID:11714638; (TS28, RNA in situ) PMID:11714638
- Mnat1: (TS28, RT-PCR)
- Mndal (myeloid nuclear differentiation antigen like): (TS28, RNA in situ) PMID:16602821
- Mns1: (TS28, RT-PCR)
- Mnt: (TS21, RNA in situ) PMID:15618518; (TS28, RNA in situ) PMID:15226823
- Mob2: (TS28, knock-in reporter) PMID:24194600
- Mobp: (TS27, RT-PCR) PMID:23416452; (TS28, RT-PCR) PMID:23416452; 3 more
- Mocs2 (molybdenum cofactor synthesis 2): (TS28, knock-in reporter) PMID:27138983
- Mogs: (TS28, knock-in reporter) PMID:24194600
- Mov10: (TS28, immunohistochemistry) PMID:28662698; (TS27, immunohistochemistry) PMID:28662698
- Moxd1: (TS27, RNA in situ) PMID:19008461; (TS28, RNA in situ) PMID:19008461; 1 more
- Mpc1: (TS28, RNA in situ) PMID:16602821; (TS28, western) PMID:27215380; 2 more
- Mpc2: (TS25, RT-PCR) PMID:27215380; (TS25, western) PMID:27215380; 1 more
- Mpdz: (TS28, RNA in situ) PMID:16602821; (TS22, western) PMID:19506035; 1 more
- Mpeg1: (TS26, RNA in situ) PMID:30635555; (TS22, RNA in situ) PMID:34321999; 1 more
- Mpl: (TS26, immunohistochemistry) PMID:20667107; (TS28, immunohistochemistry) PMID:20667107; 1 more
- Mpp2: (TS28, knock-in reporter) PMID:24194600
- Mpp3: (TS28, knock-in reporter) PMID:24194600
- Mpzl2: (TS28, RT-PCR) PMID:29982980
- Mre11a: (TS26, RT-PCR) PMID:34746147; (TS28, RT-PCR) PMID:34746147
- Mrgpre: (TS28, knock-in reporter) PMID:24194600
- Mrm3: (TS28, knock-in reporter) PMID:24194600
- Mrpl15 (mitochondrial ribosomal protein L15): (TS28, RNA in situ) PMID:16602821
- Mrpl18: (TS28, knock-in reporter) PMID:24194600
- Mrpl22: (TS28, knock-in reporter) PMID:24194600
- Mrpl40: (TS28, RT-PCR) PMID:14614146
- Mrpl44: (TS27, RNA in situ) PMID:16033648; (TS21, RNA in situ) PMID:16033648
- Mrpl49: (TS28, RNA in situ) PMID:16602821
- Mrpl51 (mitochondrial ribosomal protein L51): (TS28, knock-in reporter) PMID:24194600
- Mrpl58: (TS28, RNA in situ) PMID:16602821; (TS28, knock-in reporter) PMID:24194600
- Mrps16: (TS28, RNA in situ) PMID:16602821
- Mrps17: (TS27, RNA in situ) PMID:15618518; (TS21, RNA in situ) PMID:15618518
- Mrps18c: (TS28, knock-in reporter) PMID:24194600
- Mrps22: (TS28, RNA in situ) PMID:16602821
- Mrps25: (TS28, knock-in reporter) PMID:24194600
- Mrps27: (TS20, RT-PCR) PMID:31097699
- Mrtfa: (TS26, RT-PCR) PMID:16945101; (TS28, immunohistochemistry) PMID:16945101; 4 more
- Ms4a1: (TS28, RNA in situ) PMID:16602821
- Ms4a3: (TS28, immunohistochemistry) PMID:15704002
- Msi1: (TS21, RNA in situ) PMID:16033648; (TS28, immunohistochemistry) PMID:11588182; 2 more
- Msi2: (TS27, RNA in situ) PMID:16033648; (TS28, RNA in situ) PMID:16602821; 3 more
- Msmo1 (methylsterol monoxygenase 1): (TS28, RNA in situ) PMID:16602821; (TS22, RNA in situ) PMID:14681479
- Msra: (TS22, RNA in situ) PMID:14681479
- Msto1: (TS22, RNA in situ) PMID:14681479
- Msx1: (TS28, RNA in situ) PMID:16602821; (TS21, RNA in situ) PMID:15618518
- Msx2: (TS21, RNA in situ) PMID:15618518
- mt-Atp6: (TS22, RNA in situ) PMID:14681479
- mt-Co3: (TS22, RNA in situ) PMID:14681479
- mt-Nd3: (TS28, RT-PCR)
- mt-Nd5: (TS28, RNA in situ) PMID:16602821
- Mta1 (metastasis associated 1): (TS21, RNA in situ) PMID:15618518
- Mta2: (TS27, RNA in situ) PMID:15618518; (TS21, RNA in situ) PMID:15618518
- Mtap: (TS22, RNA in situ) PMID:14681479
- Mtch2: (TS28, knock-in reporter) PMID:24194600
- Mtcl3: (TS22, RNA in situ) PMID:18725516; (TS22, RNA in situ) PMID:14681479; 1 more
- Mtcp1 (mature T cell proliferation 1): (TS28, RT-PCR)
- Mtdh (metadherin): (TS20, immunohistochemistry) PMID:20736086; (TS22, immunohistochemistry) PMID:20736086
- Mtf1: (TS28, knock-in reporter) PMID:24194600
- Mtf2: (TS22, RNA in situ) PMID:14681479
- Mthfd1: (TS28, knock-in reporter) PMID:24194600; (TS25, immunohistochemistry) PMID:17111379; 1 more
- Mthfd1l: (TS22, RNA in situ) PMID:14681479
- Mthfd2: (TS22, RNA in situ) PMID:14681479
- Mthfd2l: (TS28, RNA in situ) PMID:15226823
- Mthfr: (TS22, RNA in situ) PMID:14681479; (TS28, RNA in situ) PMID:16602821
- Mthfs: (TS22, RNA in situ) PMID:14681479
- Mthfsl: (TS22, RNA in situ) PMID:14681479
- Mtmr1: (TS22, RNA in situ) PMID:14681479; (TS28, RT-PCR); 1 more
- Mtmr14: (TS22, RNA in situ) PMID:19521500
- Mtmr2: (TS28, knock-in reporter); (TS28, RNA in situ) PMID:12045210; 1 more
- Mtmr3: (TS22, RNA in situ) PMID:14681479; (TS28, knock-in reporter) PMID:24194600
- Mtmr6: (TS22, RNA in situ) PMID:14681479
- Mtmr7: (TS22, RNA in situ) PMID:14681479; (TS28, RNA in situ) PMID:16602821
- Mtor: (TS28, RNA in situ) PMID:16602821
- Mtpn: (TS22, RNA in situ) PMID:14681479
- Mtr: (TS22, RNA in situ) PMID:14681479
- Mtss1: (TS23, RNA in situ) PMID:16919471
- Mtss2: (TS22, immunohistochemistry) PMID:18413296; (TS22, RNA in situ) PMID:18413296; 1 more
- Mtus1: (TS28, RNA in situ) PMID:15226823
- Mtus2: (TS23, RNA in situ) PMID:21267068
- Mupc: (TS22, RNA in situ) PMID:14681479
- Mvk: (TS22, RNA in situ) PMID:14681479
- Mxd1 (MAX dimerization protein 1): (TS22, RNA in situ) PMID:14681479
- Mxd3: (TS21, RNA in situ) PMID:15618518; (TS27, RNA in situ) PMID:15618518
- Mxi1: (TS21, RNA in situ) PMID:15618518
- Myb (Myb proto-oncogene, transcription factor): (TS28, RNA in situ) PMID:16602821; (TS22, RNA in situ) PMID:14681479
- Mybbp1a: (TS22, RNA in situ) PMID:14681479
- Mybl1: (TS21, RNA in situ) PMID:15618518
- Mybl2: (TS21, RNA in situ) PMID:15618518
- Myc: (TS26, RT-PCR) PMID:21985610; (TS22, RNA in situ) PMID:14624490; 6 more
- Mycbp2: (TS28, RNA in situ) PMID:12036515; (TS27, RNA in situ) PMID:12036515
- Mycl (Mycl proto-oncogene, bHLH transcription factor): (TS21, RNA in situ) PMID:15618518; (TS27, RNA in situ) PMID:15618518
- Mycn: (TS20, RT-PCR) PMID:29184203; (TS27, western) PMID:30573562; 4 more
- Myd88: (TS23, RT-PCR) PMID:20456021; (TS26, RT-PCR) PMID:20456021; 8 more
- Myef2 (myelin basic protein expression factor 2, repressor): (TS27, RNA in situ) PMID:16033648; (TS21, RNA in situ) PMID:16033648
- Myh10: (TS22, RNA in situ) PMID:21122108
- Myh14: (TS24, RT-PCR) PMID:19240025; (TS28, RT-PCR) PMID:19240025; 1 more
- Myl4: (TS28, RT-PCR)
- Myl6: (TS28, RT-PCR)
- Mylip: (TS22, RNA in situ) PMID:14681479; (TS28, knock-in reporter) PMID:24194600
- Mylk: (TS28, RNA in situ) PMID:16602821
- Myo10: (TS27, western) PMID:26178610; (TS25, western) PMID:26178610; 4 more
- Myo1b: (TS28, RNA in situ) PMID:16602821
- Myo5a: (TS28, RNA in situ) PMID:16602821
- Myo7a: (TS28, RNA in situ) PMID:16602821
- Myo9a (myosin IXa): (TS24, RNA in situ) PMID:10409426
- Myog: (TS27, RNA in situ) PMID:15618518
- Myorg: (TS28, knock-in reporter) PMID:24194600
- Myt1: (TS22, western) PMID:39395799; (TS26, western) PMID:39395799; 9 more
- Myt1l: (TS26, western) PMID:39395799; (TS27, RNA in situ) PMID:15618518; 12 more
- Naa15: (TS27, RNA in situ) PMID:11297529
- Naa20: (TS28, western) PMID:22101279; (TS26, immunohistochemistry) PMID:22101279
- Naa25: (TS28, western) PMID:22101279; (TS26, immunohistochemistry) PMID:22101279
- Naa50: (TS22, RNA in situ) PMID:14681479
- Nae1: (TS28, RNA in situ) PMID:16602821
- Nagk: (TS28, knock-in reporter) PMID:24194600; (TS22, RNA in situ) PMID:14681479
- Naglu: (TS28, RT-PCR) PMID:42072352; (TS24, RT-PCR) PMID:42072352
- Naip1: (TS22, RNA in situ) PMID:11930148; (TS20, RNA in situ) PMID:11930148; 1 more
- Naip5: (TS28, RNA in situ) PMID:16602821
- Nampt: (TS22, RNA in situ) PMID:14681479
- Nanog: (TS28, RT-PCR) PMID:20646110
- Nanos1: (TS22, western) PMID:26609159; (TS25, western) PMID:26609159; 7 more
- Nanos2: (TS27, RT-PCR) PMID:26609159; (TS25, RT-PCR) PMID:26609159; 2 more
- Nanos3: (TS25, RT-PCR) PMID:26609159; (TS23, RT-PCR) PMID:26609159; 2 more
- Napa: (TS28, RNA in situ) PMID:16602821
- Napb: (TS28, RNA in situ) PMID:15226823
- Napepld: (TS20, RT-PCR) PMID:31097699
- Nars1: (TS22, RNA in situ) PMID:14681479
- Nat1: (TS28, knock-in reporter) PMID:24194600
- Nat2: (TS20, knock-in reporter) PMID:12815365
- Nat8f5: (TS28, knock-in reporter) PMID:24194600
- Nav1: (TS28, RNA in situ) PMID:15797708; (TS23, RT-PCR) PMID:34708032
- Nav2: (TS25, RNA in situ) PMID:32081718; (TS27, RNA in situ) PMID:32081718; 3 more
- Nav3 (neuron navigator 3): (TS28, RNA in situ) PMID:15226823
- Naxe: (TS28, knock-in reporter) PMID:24194600; (TS28, RNA in situ) PMID:16602821
- Nbas: (TS21, immunohistochemistry) PMID:29929043
- Nbea: (TS28, RT-PCR) PMID:15071111; (TS26, RT-PCR) PMID:27984743
- Nbr1: (TS28, knock-in reporter) PMID:24194600; (TS28, RNA in situ) PMID:16602821
- Ncald: (TS28, knock-in reporter) PMID:24194600
- Ncam1: (TS20, immunohistochemistry) PMID:1723996; (TS26, immunohistochemistry) PMID:29099309; 9 more
- Ncam2 (neural cell adhesion molecule 2): (TS22, RNA in situ) PMID:14681479
- Ncapg2: (TS28, RT-PCR) PMID:23416452; (TS25, RT-PCR) PMID:23416452
- Ncbp3: (TS28, knock-in reporter) PMID:24194600
- Ncdn: (TS23, knock-in reporter) PMID:14559245
- Ncf1: (TS22, RNA in situ) PMID:14681479
- Nck2: (TS28, RNA in situ) PMID:16602821
- Nckap1: (TS28, RNA in situ) PMID:16602821
- Nckap5l (NCK-associated protein 5-like): (TS28, RNA in situ) PMID:16602821
- Nckipsd (NCK interacting protein with SH3 domain): (TS28, RNA in situ) PMID:16602821
- Ncoa1: (TS28, RNA in situ) PMID:15226823; (TS27, RNA in situ) PMID:15618518
- Ncoa2: (TS23, western) PMID:11675124; (TS28, RNA in situ) PMID:16602821
- Ncoa3: (TS21, RNA in situ) PMID:16033648; (TS27, RNA in situ) PMID:16033648
- Ncoa6: (TS22, RNA in situ) PMID:14681479; (TS28, RNA in situ) PMID:16602821
- Ncoa7: (TS28, RNA in situ) PMID:26668325
- Ncor1: (TS23, RNA in situ) PMID:21122108; (TS28, RNA in situ) PMID:16602821; 2 more
- Ncor2: (TS28, RNA in situ) PMID:15226823
- Ncs1: (TS28, RNA in situ) PMID:9030700; (TS28, western) PMID:9030700
- Ncstn: (TS28, immunohistochemistry) PMID:18456655
- Nde1: (TS22, RNA in situ) PMID:30635555; (TS21, RNA in situ) PMID:27378146
- Ndel1: (TS22, RNA in situ) PMID:14681479; (TS28, immunohistochemistry) PMID:11163260; 2 more
- Ndfip1: (TS23, RNA in situ) PMID:16919471; (TS28, immunohistochemistry) PMID:23897647
- Ndfip2: (TS28, RNA in situ) PMID:16602821
- Ndn: (TS24, western) PMID:27717094; (TS25, immunohistochemistry) PMID:14643685; 13 more
- Ndnf: (TS21, RT-PCR) PMID:27224923; (TS26, RNA in situ) PMID:30635555
- Ndrg1 (N-myc downstream regulated gene 1): (TS22, RNA in situ) PMID:30635555; (TS21, RNA in situ) PMID:15618518; 2 more
- Ndrg2: (TS27, RNA in situ) PMID:15618518; (TS22, RNA in situ) PMID:21873192; 2 more
- Ndrg3: (TS27, RNA in situ) PMID:15618518; (TS21, RNA in situ) PMID:15618518
- Ndrg4: (TS28, RNA in situ) PMID:16602821; (TS21, RNA in situ) PMID:15618518; 2 more
- Ndst1: (TS24, RT-PCR) PMID:15944372; (TS27, RT-PCR) PMID:15944372; 3 more
- Ndst2: (TS27, RT-PCR) PMID:15944372; (TS28, RT-PCR) PMID:15944372; 1 more
- Ndst3: (TS28, RT-PCR) PMID:15944372; (TS24, RT-PCR) PMID:15944372; 2 more
- Ndst4: (TS27, RT-PCR) PMID:15944372; (TS22, RNA in situ) PMID:14681479; 2 more
- Ndufa1: (TS22, RNA in situ) PMID:14681479
- Ndufa10 (NADH:ubiquinone oxidoreductase subunit A10): (TS22, RNA in situ) PMID:14681479
- Ndufa12: (TS22, RNA in situ) PMID:14681479
- Ndufa13: (TS28, RNA in situ) PMID:16602821; (TS22, RNA in situ) PMID:14681479
- Ndufa3: (TS20, RT-PCR) PMID:31097699
- Ndufa5: (TS22, RNA in situ) PMID:14681479
- Ndufa6 (NADH:ubiquinone oxidoreductase subunit A6): (TS22, RNA in situ) PMID:14681479
- Ndufa9: (TS22, RNA in situ) PMID:14681479
- Ndufab1: (TS22, RNA in situ) PMID:14681479
- Ndufaf6: (TS20, RT-PCR) PMID:31097699
- Ndufb10: (TS22, RNA in situ) PMID:14681479
- Ndufb11: (TS28, RNA in situ) PMID:16602821; (TS20, RT-PCR) PMID:31097699
- Ndufb3: (TS22, RNA in situ) PMID:14681479
- Ndufb4: (TS20, RT-PCR) PMID:31097699
- Ndufb8: (TS22, RNA in situ) PMID:14681479; (TS25, western) PMID:27215380
- Ndufc1 (NADH:ubiquinone oxidoreductase subunit C1): (TS20, RT-PCR) PMID:31097699
- Ndufc2: (TS22, RNA in situ) PMID:14681479
- Ndufs1: (TS22, RNA in situ) PMID:14681479
- Ndufs2: (TS22, RNA in situ) PMID:14681479
- Ndufs3: (TS22, RNA in situ) PMID:14681479
- Ndufs4: (TS22, RNA in situ) PMID:14681479
- Ndufs5: (TS22, RNA in situ) PMID:14681479
- Ndufv1: (TS28, knock-in reporter) PMID:24194600
- Ndufv2: (TS22, western) PMID:26327164; (TS25, immunohistochemistry) PMID:26327164; 4 more
- Ndufv3: (TS22, RNA in situ) PMID:14681479
- Nebl: (TS28, RT-PCR) PMID:36627242; (TS22, RNA in situ) PMID:21862448
- Nectin3 (nectin cell adhesion molecule 3): (TS28, RNA in situ) PMID:16602821; (TS26, RNA in situ) PMID:30635555
- Nedd4: (TS22, RNA in situ) PMID:21873192
- Nedd4l: (TS28, RNA in situ) PMID:16602821
- Nedd8: (TS28, RNA in situ) PMID:16602821
- Nefh: (TS28, immunohistochemistry) PMID:31142229; (TS28, immunohistochemistry) PMID:23275438; 4 more
- Nefl: (TS28, immunohistochemistry) PMID:11231079; (TS28, RT-PCR); 3 more
- Nefm: (TS25, immunohistochemistry) PMID:11447586; (TS25, immunohistochemistry) PMID:37848288; 8 more
- Negr1: (TS22, RNA in situ) PMID:14681479; (TS24, RNA in situ) PMID:15142957
- Neil3: (TS26, RT-PCR) PMID:19426544
- Nek10: (TS28, knock-in reporter) PMID:24194600
- Nek2: (TS23, RT-PCR) PMID:30626697
- Nek6: (TS22, RNA in situ) PMID:14681479
- Nek7: (TS28, knock-in reporter) PMID:24194600; (TS28, western) PMID:29899413; 3 more
- Nell2: (TS21, RT-PCR) PMID:27224923; (TS22, RNA in situ) PMID:30881290
- Nenf: (TS25, RT-PCR) PMID:16547973; (TS23, RT-PCR) PMID:16547973; 6 more
- Neo1 (neogenin): (TS21, RNA in situ) PMID:9441666; (TS24, RNA in situ) PMID:23457482; 5 more
- Nes: (TS20, RT-PCR) PMID:16547973; (TS23, immunohistochemistry) PMID:23918663; 78 more
- Neto1: (TS23, RNA in situ) PMID:15464227; (TS28, RNA in situ) PMID:15464227
- Neto2: (TS28, RNA in situ) PMID:15464227; (TS28, RNA in situ) PMID:16602821; 2 more
- Neurl1b: (TS28, RT-PCR) PMID:19723503; (TS28, RNA in situ) PMID:19723503; 1 more
- Neurod1: (TS28, northern) PMID:8816493; (TS22, immunohistochemistry) PMID:27993981; 15 more
- Neurod2 (neurogenic differentiation 2): (TS21, western) PMID:38697111; (TS28, northern) PMID:8816493; 4 more
- Neurod4: (TS23, RNA in situ) PMID:17953485; (TS23, RT-PCR) PMID:17953485; 4 more
- Neurod6: (TS20, RT-PCR) PMID:26655900; (TS23, RNA in situ) PMID:17953485; 7 more
- Neurog1 (neurogenin 1): (TS20, RNA in situ) PMID:9000438; (TS23, RNA in situ) PMID:17953485; 5 more
- Neurog2: (TS20, western) PMID:38956165; (TS23, RT-PCR) PMID:17953485; 25 more
- Neurog3: (TS22, RNA in situ) PMID:14681479
- Nexmif: (TS25, immunohistochemistry) PMID:22531377; (TS22, immunohistochemistry) PMID:22531377; 5 more
- Nf1: (TS20, immunohistochemistry) PMID:8314000; (TS28, RT-PCR); 1 more
- Nf2: (TS22, RNA in situ) PMID:14681479
- Nfatc4: (TS21, RNA in situ) PMID:15618518
- Nfe2l1: (TS21, RNA in situ) PMID:15618518; (TS27, RNA in situ) PMID:15618518
- Nfe2l2: (TS21, RNA in situ) PMID:15618518; (TS22, RNA in situ) PMID:14681479
- Nfe2l3: (TS23, RNA in situ) PMID:21267068; (TS22, RNA in situ) PMID:30635555
- Nfia: (TS28, immunohistochemistry) PMID:18335562; (TS24, RNA in situ) PMID:9056636; 8 more
- Nfib: (TS28, RNA in situ) PMID:9056636; (TS24, RNA in situ) PMID:9056636; 8 more
- Nfic (nuclear factor I/C): (TS28, RNA in situ) PMID:15226823; (TS20, RT-PCR) PMID:26655900; 3 more
- Nfil3: (TS28, RNA in situ) PMID:16602821
- Nfix (nuclear factor I/X): (TS21, RNA in situ) PMID:15618518; (TS24, RNA in situ) PMID:9056636; 3 more
- Nfkb1: (TS22, RNA in situ) PMID:14681479
- Nfkbie: (TS27, RNA in situ) PMID:15618518
- Nfrkb: (TS22, RNA in situ) PMID:14681479
- Nfs1: (TS22, RNA in situ) PMID:14681479; (TS28, RNA in situ) PMID:16602821
- Nfu1: (TS28, RNA in situ) PMID:12915448
- Nfyb: (TS22, RNA in situ) PMID:14681479
- Ngb: (TS28, RT-PCR) PMID:27542528; (TS28, western) PMID:27542528
- Ngef: (TS28, RNA in situ) PMID:12799088; (TS24, RNA in situ) PMID:15142957
- Ngf: (TS28, RT-PCR)
- Ngfr: (TS28, RNA in situ) PMID:16602821; (TS25, RNA in situ) PMID:15163631; 5 more
- Nhej1: (TS20, RT-PCR) PMID:38459149
- Nhlh1: (TS21, RNA in situ) PMID:15618518
- Nhlh2 (nescient helix loop helix 2): (TS21, RNA in situ) PMID:33760820; (TS21, RNA in situ) PMID:15618518; 3 more
- Nhlrc2: (TS28, RNA in situ) PMID:16602821
- Nhs: (TS28, knock-in reporter) PMID:14564667
- Nid1: (TS28, RT-PCR)
- Nin: (TS27, western) PMID:25741725; (TS28, western) PMID:25741725
- Nipa1: (TS28, RNA in situ) PMID:20029941
- Nipal3: (TS28, northern) PMID:19738379
- Nipbl: (TS22, RNA in situ) PMID:14681479
- Nisch: (TS28, RNA in situ) PMID:16602821; (TS28, knock-in reporter) PMID:24194600
- Nkain1: (TS28, RNA in situ) PMID:15226823
- Nkain3: (TS28, RNA in situ) PMID:16602821
- Nkain4: (TS28, RNA in situ) PMID:16602821; (TS22, RNA in situ) PMID:14681479
- Nkd1: (TS28, RNA in situ) PMID:15226823; (TS28, RNA in situ) PMID:16602821
- Nkd2: (TS28, RNA in situ) PMID:16602821
- Nkx2-1: (TS28, RNA in situ) PMID:16602821; (TS21, RNA in situ) PMID:15618518
- Nkx2-2: (TS21, immunohistochemistry) PMID:34046991; (TS21, RNA in situ) PMID:15618518; 4 more
- Nkx2-4: (TS22, RNA in situ) PMID:14681479
- Nkx3-2: (TS28, RNA in situ) PMID:16602821; (TS22, RNA in situ) PMID:14681479
- Nlgn1: (TS28, immunohistochemistry) PMID:19926856; (TS28, western) PMID:28864826
- Nlgn2: (TS24, western) PMID:31910261; (TS27, western) PMID:31910261; 2 more
- Nlgn3 (neuroligin 3): (TS28, RNA in situ) PMID:16602821; (TS28, western) PMID:28864826
- Nlrp3 (NLR family, pyrin domain containing 3): (TS28, RNA in situ) PMID:16602821
- Nmb: (TS28, knock-in reporter) PMID:24194600
- Nme1: (TS21, RNA in situ) PMID:16082520; (TS22, RNA in situ) PMID:14681479; 2 more
- Nme2: (TS22, immunohistochemistry) PMID:25261685; (TS22, RNA in situ) PMID:14681479; 2 more
- Nme3: (TS21, RNA in situ) PMID:16082520; (TS20, RT-PCR) PMID:31097699
- Nme6: (TS28, knock-in reporter) PMID:24194600; (TS22, RNA in situ) PMID:14681479
- Nme7: (TS22, RNA in situ) PMID:14681479
- Nmnat2: (TS22, RNA in situ) PMID:14681479
- Nmral1: (TS20, RT-PCR) PMID:16420439
- Nnat (neuronatin): (TS28, western) PMID:30814928; (TS28, RNA in situ) PMID:16602821; 4 more
- Noa1 (nitric oxide associated 1): (TS20, RNA in situ) PMID:16380119
- Noct (nocturnin): (TS28, RNA in situ) PMID:16602821
- Nod1: (TS23, RNA in situ) PMID:10329646
- Nol4l: (TS28, knock-in reporter) PMID:24194600
- Nol8 (nucleolar protein 8): (TS27, RNA in situ) PMID:16033648; (TS21, RNA in situ) PMID:16033648
- Nomo1: (TS28, RNA in situ) PMID:16602821

Identifier: EMAPA:17544
Parent terms: part of telencephalon; part of cerebral hemisphere gray matter
Child terms with annotated genes: cerebral cortex mantle layer (267); cerebral cortex marginal layer (387); cerebral cortex ventricular layer (2597); cortical subplate (267); cerebral cortex subventricular zone (1249); cerebral cortex ventricular zone (176); cortical plate (2464); cerebral cortex intermediate zone (978); cerebral cortex marginal zone (90); neocortex (3261); cerebral cortex vascular element (32); cortical preplate (98)
